Organism: Mus musculus
Source: Mouse Genome Informatics, Mammalian Phenotype annotations of single-gene genotypes

Genes whose perturbation gives this phenotype (1):
- Lhcgr (luteinizing hormone/choriogonadotropin receptor): Lhcgr<tm1Hht>/Lhcgr<tm1Hht> PMID:15514086

Further genes annotated to more specific terms (18):
Abca1 Aire Epha1 Gata5 Grem2 Gt(ROSA)26Sor Htr3a Ido1 Kif1c Metrnl Pgr Relb Slc33a1 Sytl1 Tnfaip3 Trp63 Upk1a Wfdc15a

Phenotype: reproductive system inflammation
local accumulation of fluid, plasma proteins, and leukocytes in any of the reproductive organs
Identifier: MP:0002254
Parent terms: is a increased inflammatory response; is a abnormal reproductive system physiology
Child terms with annotated genes: ovary inflammation (3); testis inflammation (2); vaginal inflammation (2); epididymis inflammation (6); uterus inflammation (5); uterine cervix inflammation (1); seminal vesiculitis (1); preputial gland inflammation (2)
